# negative regulation of L-glutamate import across plasma membrane

Organism: Homo sapiens
Source: Gene Ontology annotations
Aspect: biological process
Evidence codes: IEA electronic annotation; ISS sequence or structural similarity

Any process that stops, prevents or reduces the frequency, rate or extent of L-glutamate import into a cell.

Genes annotated directly (2):
- ARL6IP5 (ARF like GTPase 6 interacting protein 5): involved in, ISS; IEA
- TNF (tumor necrosis factor): involved in, IEA

Identifier: GO:0002037
Synonyms: down regulation of L-glutamate import; down-regulation of L-glutamate import; downregulation of L-glutamate import
Parent terms: is a regulation of L-glutamate import across plasma membrane; is a negative regulation of organic acid transport; is a negative regulation of transmembrane transport; is a negative regulation of amino acid transport
Regulates: negatively regulates L-glutamate import across plasma membrane
